Set: CPT1A
Species: Homo sapiens
Database: Harmonizome dataset Pathway Commons Protein-Protein Interactions
Description: carnitine palmitoyltransferase 1A (liver). The mitochondrial oxidation of long-chain fatty acids is initiated by the sequential action of carnitine palmitoyltransferase I (which is located in the outer membrane and is detergent-labile) and carnitine palmitoyltransferase II (which is located in the inner membrane and is detergent-stable), together with a carnitine-acylcarnitine translocase. CPT I is the key enzyme in the carnitine-dependent transport across the mitochondrial inner membrane and its deficiency results in a decreased rate of fatty acid beta-oxidation. Alternatively spliced transcript variants encoding different isoforms have been found for this gene. [provided by RefSeq, Jul 2008] (NCBI Entrez Gene Database, 1374)
Link: http://www.ncbi.nlm.nih.gov/gene/1374
Set type: interacting protein
Association: protein-protein associations from low-throughput or high-throughput protein-protein interaction data
Measurement: association by data aggregation

Genes (1349):
MRPL40, NUP98, ATXN2L, NUDT4, MAPK1, SLIRP, PABPC1L, CGN, RALB, PRPF8, MCM6, TFB2M, FAF2, MYO1E, RCN2, RBM25, MYO1C, PHF5A, POLR2A, CUL4B, SRSF2, KIF5B, ATP2A3, ZC3HAV1, PPA2,
NAT10, CNN2, NOA1, DDOST, PARP1, GPAM, DBR1, HEXIM1, TECR, SLTM, XPO7, LRRC8C, DNM2, DNAJA3, PSMC4, POLG, CAD, EIF3A, PKN2, ACSM2B, IMMT, POLD1, UBR3, VPS51, RPLP0,
RPF2, SERPINH1, CNOT3, RPS6KA2, ACTN2, MRPL11, LSM6, VIM, ACBD5, SART1, INTS5, PFKL, CSE1L, UTP6, CPS1, MRPS17, ATP5F1C, GNA12, PPAN, DDX17, CDK2AP1, RFC4, UBC, PFKP, SF3A1,
PAICS, ESR2, LGALS3, CTTN, MX1, TRMT112, USP10, RPL35, NCAPG, ARHGEF2, ARL1, ME2, GFPT2, MIDEAS, TARDBP, SENP3, RPS6KA1, HSPD1, IKZF1, UTP3, VMAC, ASPH, RPLP1, BUD23, DNM3,
CCT4, MCM5, EIF4B, SEPTIN7, NONO, MRPS22, STRAP, EPB41L2, TUBAL3, PSMC3, CHI3L1, MRPS5, MED27, PSMD13, NPM1, MYH14, DDX39A, ARHGAP8, CAMK2G, MRPL45, TAF15, PPIL4, NUMA1, SLC25A6, ACIN1,
SIPA1L2, PRMT1, SEC61A1, RBM42, RALA, H4C6, MRPS31, NPLOC4, VPS35, MCCC2, LSM2, KHSRP, RRP1, DKC1, NELFE, GOLGA3, ATP6V1A, EXOSC6, PURA, CPSF7, CDC16, DDX20, SAFB2, NEK9, EEF1D,
PCBP2, SF3B2, H2BC12L, POLRMT, EIF3G, HLA-H, SLC2A1, EIF2A, ELAVL1, SRSF3, RIF1, MSH2, POTEE, BABAM2, NOMO1, DHX33, ACTG1, PIK3R4, CDC37, PCLO, SLC25A4, SNX5, SRSF11, SMN2, MRM1,
ITGB2, SYNCRIP, FNTA, EIF3E, YWHAE, HLTF, BRD8, SLC1A5, PREPL, TNPO1, MED23, LRPPRC, DAZAP1, NCOA3, HNRNPL, SMARCC1, TRIM25, APEH, SPTAN1, PPP6R1, KDM1A, WRNIP1, PPP2CB, YTHDF3, RPL3L,
RTCB, NOP16, USP39, STAG1, HADHB, CDH1, ZFR, NSF, PDHB, KLC1, ABCD1, SYNE1, ERH, SURF4, GTF3C3, MKI67, ESYT2, ATP6V1C1, MTFMT, CSTF1, PSMC6, SDAD1, CNOT11, IPO8, AKAP9,
PSMD12, GPD2, EEF2, ARF3, TTF2, TSR1, NCAPD3, CCT7, SF3B5, ACOT9, KIF5C, TEX10, RPS2, PWP1, SMC3, ANKFY1, DHCR24, NIPSNAP1, NOTCH3, PRPF4, CAT, HNRNPU, PIGS, PSMD14, KRT1,
ZNF148, SNRPA1, ALDH1L2, RHEB, G3BP2, GRK3, DBN1, SNRPB2, RNH1, SCAMP3, SLC7A6, RBMX, TUBB, HDLBP, GSN, DDX6, SMARCA5, WASHC5, LAD1, GNAS, PUS1, G3BP1, GCN1, GTF3C4, COPG1,
RPL10A, PML, TSPAN8, RHOT1, HSPA5, DDX50, SSR1, SERBP1, KRAS, PHLDB1, ZC3H11A, SLC25A10, RBM19, TUBB1, KIF5A, CCDC86, ITGB4, SRSF6, EIF4G3, EIF4H, HSDL2, SREK1, RBM14, RRAS, TTC27,
LPCAT2, MYH4, CAP1, ERAP1, RNF2, PSMD3, CLTC, ERLIN1, ZBED4, SHOC2, ATL3, MYLK2, RBM47, ATP5F1A, POLR2H, NOP9, MGME1, CPSF6, CLPB, PRKDC, CORO7, UTP18, RRP12, EHHADH, HNRNPUL2,
SYMPK, PLLP, SCP2, VTA1, HAT1, COLGALT1, TPD52, UCK2, NR4A1, RBM39, GRWD1, NCBP1, HNRNPH1, CTPS1, PLIN3, PHB1, ALDH2, SLC27A2, ATP6V1B2, H1-3, DYNC1LI2, LMNA, SFXN3, GEMIN2, ATP5F1B,
RALY, STAT3, PRDX3, GTPBP4, OGDHL, HSD17B12, MYH7B, PDHA1, FIP1L1, PSMD1, POLR2B, HNRNPH3, RBM12B-AS1, EIF3L, CCT3, ATAD3A, AKT1, DARS2, RPN1, BMS1, XRCC6, HMGB2, HUWE1, SF3A2, RPL31,
RPS27L, DNAJA2, H1-10, NOC3L, EIF4G1, CPSF2, POLR1A, RPS10, DICER1, PRKCD, TRIM23, RRBP1, U2AF2, SMC4, LANCL1, RPL21, TFAM, GNAT3, GEMIN4, WNK4, PSMC5, RPS12, ATP5PD, ATP1A2, MYO1D,
EXOSC4, DDX23, ZC3H18, HCFC1, TRIP13, AIMP2, NXF1, PPRC1, POLR2I, ATAD2, ADNP, GTF3C5, ARHGAP1, ACTG2, XPO1, OPLAH, ATP4A, SRP54, CYRIB, SPATS2L, COL17A1, TSLIG3B, THBS1, AKAP1, LIG3,
ASB2, CSDE1, QARS, LGALS4, GNAL, CEBPZ, YBX3, PABPC1, RPS3A, PRKACB, NUSAP1, SRSF7, TMPO, CYFIP2, TJP1, IDH1, RPL23, SCYL1, ERLIN2, TDRD5, RPL7, DNTTIP1, HTATSF1, MYCBP2, MRPS28,
LAMA5, CPSF1, SNAPIN, ATP2B4, GNAI2, KRI1, MYH9, EXOC5, MED24, HDAC11, MRPS23, LMAN2, HPSE, THRAP3, SLC7A5, ATAD3C, MED12, NOP53, FTSJ3, GTF3C1, ZNF326, LYN, LRRC1, PTK2B, SLC25A1,
LBR, GNPAT, H3C2, DRG1, PLS1, MRPL12, HSD17B4, FDFT1, HJURP, KAT2A, VDAC2, OGDH, PBRM1, TOP1, CNTRL, IQGAP1, DNAJC13, MTA2, EEF1B2, HNRNPA2B1, RACK1, LIMA1, TOX4, TTC39B, FAR2,
RPS18, UBA52, PLCD3, ACAD11, AGBL1, BAG6, XAB2, CTPS2, PSMD6, CCT8, CIRBP, COPG2, GSPT1, AIMP1, TMOD2, PKP3, MRPS18C, PCBP1, SEC16A, ALDH18A1, CYTH1, SNRNP70, H1-1, NCKAP1L, DDX41,
SRP9, FAM120A, CAMK2D, MTDH, HLA-B, MCM4, PAXBP1, HNRNPR, ANXA2, PRPF6, BUD31, RPS6KA3, RMDN3, STXBP5, NRIP1, TUFM, PLEK2, HNRNPDL, RTCA, PRR4, SNRNP200, KRT14, CNOT10, ARPC2, RRP1B,
NUP205, TMEM109, DTYMK, MDN1, FUBP1, SUMO2, TARS2, ACOT8, E2F3, ALDH1B1, SHMT2, ARF6, RPL8, RBBP4, ERGIC3, RBM15, TRIM28, LACTB, C19orf53, B3GAT3, DHX16, DDX46, CHMP2A, RPL15, CAPRIN1,
SQOR, REPS1, NUDT21, PSMD2, ETV5, COPA, CWC27, TNPO2, PPP1CC, MRPS7, YARS2, RPL18, MRPS35, CNOT9, MRPL15, EHD1, GTF3C2, RBMXL2, DPY30, EIF3B, CLASP1, MYH13, RFC2, DPYSL2, ALPI,
RPL13AP3, CYRIA, RPS17, HNRNPM, EEF1G, PES1, CYFIP1, SCFD2, VPS41, EPB41L5, POLDIP3, COPB1, UBE2N, EIF3I, TMOD3, ATP2A1, NOP14, DDX21, RPL6, ATXN10, MLLT1, HNRNPA3, SLC25A12, ATG7, LARP4,
DNM1, ATP5F1D, HSPA1B, SPRR1B, CWC15, BAZ1A, DDX3X, CLGN, AP3S1, PITPNB, KANK2, SFPQ, CDK1, DDX1, EIF4A2, PTPN9, DNAJB6, ZSWIM9, MICU1, POLR1C, SLC3A2, RAB11A, SUPT5H, EIF3D, MLF2,
CUL3, MARCKSL1, HHIP, LAMB1, HNRNPC, MRPS2, SRSF4, SMPD4, CELF1, MARCKS, HEATR1, SEC63, XPO4, HELLS, PDS5A, CHTF18, NPDC1, BZW2, DAP3, SRPK1, CTCF, RPL24, XRCC4, RARS1, PPIG,
SIN3A, PCK1, ELMO2, CHERP, HNRNPA0, GTPBP2, ADAP1, OTULINL, PDCD6IP, CHLSN, NCSTN, ATAD1, RPS14, IDH2, CYTH2, TBC1D4, SCD, PABPC3, KBTBD7, CNP, SNU13, SRRM2, FXR2, MRPS34, EPB41L1,
ACTN3, RPS6, SNRPD1, RPS7, WDR77, IGF2BP3, EIF2S3, TUBB8, KPNB1, DHX9, DDX47, MTREX, FUS, DDX18, NIBAN1, PDCD11, MRPS26, GCC2, DDX56, SHROOM3, PDZD8, ATP1A1, LARS1, STXBP2, DUSP23,
TUBB4A, OLA1, M6PR, AGPAT5, DNAJB2, TRIM29, POP1, RPL10, UQCRC2, LPCAT1, LDHB, FBL, EFTUD2, EIF3K, RPL7A, PRPF19, NACA, ALB, PRDX4, HSP90AB1, MRPL41, GTPBP10, GRK2, VARS1, ACSL3,
PSMD11, PELP1, PLS3, IK, PTRH2, SEC22B, SRP72, SRSF1, SP1, CCT5, DLGAP4, ATP2B3, TUBA4A, TIMM50, ESR1, SEC23B, MYO1B, CUL4A, CHM, TRMT6, FKBP8, NUP85, ALAD, SUGT1, YBX1,
GMPS, RECQL, BAZ1B, ZMYM2, SSB, MYBBP1A, PLRG1, SDHA, CCT6A, YLPM1, RBM43, RAN, ZFP91, RPL23A, RNPEP, CDC42, PIP, CAPZB, RBM3, MYO1F, SEPTIN9, IPO9, IKBKG, GIGYF1, MRPS27,
PPP1R10, ETHE1, LSM14A, GFPT1, PRKAG1, MICU2, SRPRB, INTS6, TPD52L2, BICD1, IMP3, IKBKB, SON, POLR2C, L3MBTL3, CYTH3, SNRPE, RPS16, TIAL1, ILF2, SEPTIN2, HARS1, SPOUT1, DNM1L, TARS1,
SYNGAP1, ACTN1, SCN1A, SLC25A5, MPHOSPH10, PRKN, IFI16, U2AF1, PKM, CALU, PTGES2, DDB1, CLN3, UBR5, PTBP1, EIF4A1, BCLAF1, ATP5PO, RPS26, HSP90B1, LSM3, RAC2, IPO7, DDX28, EXOSC5,
AKAP8L, SSRP1, TP53, AHCTF1, MTHFD1, PNPLA6, PSMD7, RPS4X, LSG1, H1-4, NSUN2, POLD3, LDHA, TAGLN2, RPL5, RPL36, AKAP8, FUBP3, NSDHL, RPS3, USP7, UBA7, RAB6A, RPL26, MED1,
RPS11, PHIP, MYO3B, ATP2B2, TUBB3, NAA15, RPS8, RPL32, ENOX2, RB1, CARS1, MYL6, NUP93, ACSL5, ZNF638, POLR2D, RBSN, SURF6, RPS13, PPP2R2A, DYNC1I2, PUF60, CTNNA1, DIAPH1, HLA-A,
HARS2, CAVIN3, MRPS12, MED4, UTP23, SMARCB1, RBM26, GOLGA4, MOGS, ITGA6, RSL1D1, SUN2, SUB1, DNAJB11, PROSER2, SNRPD2, ATP2B1, KHDRBS1, HNRNPD, KCTD12, RPL27, MAIP1, NELFB, PRKRA, AIP,
HSP90AA1, RBM28, MARS1, PGAP1, H1-5, RARS2, MRPL9, EIF2S1, ACTR3, CANX, EPRS1, ZMPSTE24, SLC1A3, PTPN23, TLN1, EEF1E1, ARF4, HEATR4, TCP1, PDIA6, RPS27, GTF2I, ATP1A3, RPL4, RPL18A,
GNL2, AP3B1, LGR4, RPS9, IMPA1, LRRC59, WDR74, NAA38, GNAI3, TMEM33, PSPC1, EIF2S2, NDUFV1, MRPS14, SLC25A24, RTRAF, SGPL1, RCN1, AGPS, EXOSC10, RRM1, PLAA, CLASP2, G6PD, DDX54,
PPP6R3, HNRNPA1, SNRPD3, SMARCA1, MED14, LARP1, RPN2, GNA13, CAND1, EPCAM, SAR1A, RPS25, HSPA6, NTPCR, DDX27, FMR1, PRPF3, SLC16A3, CYBA, DHCR7, TRRAP, MRPS21, SND1, EEF1A1, LLGL2,
IKBIP, HSP90AB4P, FAR1, NIPSNAP2, PTBP3, HNRNPK, ZCCHC3, RHOT2, POLR2E, DNTTIP2, AFG3L2, NARS2, SF3B3, BDH1, ACADVL, RPL36A, MAGT1, GNAO1, ARF5, FGFBP1, CFL1, HSPA8, UBA1, RBM22, HADHA,
BUB3, STARD10, FLG, CLCF1, RPL22, AARS1, MRPS11, XRN2, ATP2A2, STAU1, ATP5PB, TRAP1, STK31, PGAM1, MRPL18, RAB13, CCDC9, GVINP1, ATP1A4, EIF3F, GPATCH4, IPO5, AP2A1, RPL17, HNRNPH2,
RPS29, CCAR1, UTP14A, SEPTIN11, RBM17, ZC3H15, NOC2L, MYO6, ARHGEF7, EIF3H, NUP133, MSH6, RRS1, MCM3, HNRNPAB, CTNNB1, COIL, NKRF, PRPH, RPS15, CCDC106, SERPINB8, ILKAP, CAPN2, PABPC4,
HACD3, POLR3C, KPNA2, DLST, RABL6, NDUFS1, EHD4, MRPL44, RPL26L1, RUNX1, DYNC1H1, EIF3M, SLC25A42, BZW1, RPL29, KRT9, SNRPC, ATG2B, KATNAL2, RPLP2, EDC4, GALK1, RPS15A, FXR1, SMC1A,
SRSF5, CHD3, FLNC, H1-2, PRKACA, MARK2, SRPRA, NOLC1, GCFC2, NRDC, UFL1, DNAJC9, ACTB, ZC3H4, ZNF787, DARS1, API5, SSR4, PTCD3, MATR3, TFIP11, ACLY, GFAP, ARCN1, RBM34,
KTN1, RANBP1, PLOD1, GNL3, CSTF3, GAPDH, WDR33, TRIM24, GARS1, DIS3, AUH, SF3B4, SNW1, ESF1, YBX2, BCAS2, FANCI, ADGRF5, SSBP1, SFXN1, LSM7, OBI1, ECPAS, NOP2, RCOR2,
SMTN, RANBP2, SART3, U2SURP, TCOF1, COPE, ARHGAP4, ACTN4, MED17, MYH7, PLOD3, CCDC88C, SEMG2, ZNF300, TNXB, SLC27A4, EPS15L1, HSPA9, RPL38, FLNB, NUP153, VCP, ACP1, NEBL, UBE3C,
IARS1, ADD3, ACADS, POLR1E, FBXO6, RBM10, ANAPC5, NOP56, PNN, PRRC2C, USP15, LAS1L, CKAP5, XRCC5, CRYBG1, BYSL, PABPN1, UBN1, RBM27, MRPS18B, HSP90AB2P, HP1BP3, ATP6V1H, RIMS2, CACYBP,
RPS4Y1, RPS24, RPL36AL, ADD1, TMEM214, SF3A3, MCM2, BAIAP2L1, GNB3, AP1B1, WRN, BAG2, NUCLEOLIN, CHMP4B, EMG1, PPT1, SPTBN2, GEMIN5, BCL2, POM121, HEATR3, NEFH, DHX15, CLIC1, AIFM1,
SYNE2, RPL27A, SOX15, CKAP4, HNRNPF, RPP38, WDR62, AHNAK, RPL3, PNO1, PUM3, HSP90AA4P, SF3B1, LONP1, PLEC, ADK, RPS28, LIN7C, CARD9, NAP1L1, UTP4, NUFIP2, EIF3C, SFMBT1, PABPC5,
TPP1, HSP90AA2P, PRPF31, ALYREF, INTS3, CAPZA1, POLR1G, NOM1, MED16, SLC25A13, TCF7L2, DCTN2, MRPS15, AHCY, LYAR, TOMM40, THOC6, SCCPDH, IMPDH2, PYCR3, MYO18A, DDRGK1, EEF1A2, SRP14, DDX5,
STT3A, S100A10, KARS1, ATG2A, SPTBN1, RPS23, PMM1, PPP1CB, CHCHD1, DOK6, NARS1, WDR18, HR, NOC4L, COPB2, VSNL1, ZCCHC8, MRPL48, ITGB1, MPG, WDR36, CD9, DNAJA1, HNRNPCL1, CAVIN1,
TCERG1, ZNF512B, C1QBP, CCT2, RFC1, ESYT1, DOCK8, EBNA1BP2, FASN, LPP, AP2B1, EWSR1, IGF2BP2, NBPF8, NDUFA10, SMARCC2, SLC25A3, TFRC, PLK1, CDC5L, MED13, LCP1, PHGDH, RPL19, TRMT61A,
RHOA, TOGARAM1, RPSA, TTC21B, FASTKD2, MAP4, CTNND1, GART, NDUFA2, MRPS16, SARNP, SH3BP1, MRPS9, PPP1CA, PURB, ZWILCH, CNN1, PRMT5, ILF3, HCFC2, TPM3, DSTN, XPOT, CSTF2
